TBX3 (T-box transcription factor 3)
Homo sapiens, ChEA3 tissue library, innate immunity

Content: genes co-expressed with the factor in samples of this tissue

Co-expressed genes (300):
HMGA2, BNC1, FOXC2, TEK, TBX2, TFPI2, NID2, TAGLN, GATA4, HAPLN1, HSPB8, KRT8, PAPPA, FOXL1, PITX2, PEAR1, MYOCD, BDKRB1, KRT18, HOXC8, CCN1, NPPB, HOXB9, HOXD10, LRRN4,
VEGFC, JPH2, ARSI, EVA1A, DSC3, ITGA2, GPR87, TYRP1, IL33, NRK, NNMT, TSPAN8, KRT7, KRT19, FRMD6, DLC1, SERPINE1, KISS1, ADGRL4, MAGEA2B, ADAMTS19, TMEM200A, CHSY3, KDELR3, NKX2-5,
CREB3L1, GDF2, SSTR1, AADAC, PXDN, IL11, GDF6, ADAMTS12, MAGEA2, HAND1, SOD3, PARVA, LUM, SERPINH1, FOXD1, PHLDB2, ACTA2, SLC22A3, ITGA1, GPX8, TRABD2B, NPNT, FBLIM1, COLEC10, MYCT1,
HOXD9, MYRF, MFGE8, THSD1, CTHRC1, AC004231.7, GATA6, CPA4, SLCO2A1, CNN1, F2RL2, EFEMP2, TTC4P1, ANXA10, ADGRG6, LOX, SLC7A2, CPZ, DKK1, SERTM2, KDR, GKN1, FDCSP, LAYN, RGS5,
AJUBA, NT5E, TBX18, UBD, HAND2, LRIG3, ADAMTS1, SYDE1, DSP, MXRA8, CABLES1, CDH11, ACTC1, IL6ST, CD248, BMP2, GNG11, TBX15, CFH, SHC1, CAVIN1, MYL9, GPC6, RSPO3, LURAP1L,
TCIM, NGF, ROR2, SOX17, LAMC2, KRTAP2-3, SRPX2, MAGEA3, IL32, FSHR, OR2I1, RP11-411G2.1, NTF3, RP11-415I12.2, OR10Y1P, COL18A1, TRIM55, HOXC6, ACTG2, FKBP10, TGFB1I1, PRSS35, CCDC80, CCN2, CACNG6,
ADAMTS9, LMCD1, ANKRD1, ARSJ, MMRN2, MYL7, CHRM2, MCFD2, VASN, SACK1B, RAB27B, MSRB3, C1S, HOXD13, GPR176, SH2D4A, BMP4, SCARF2, PDGFRB, THY1, HOXC9, TPM1, EGFLAM, HSPG2, PTHLH,
IGFBP3, PTPRH, MAGEA12, BMPER, CCN4, GLULP6, AXL, RECK, OSMR, MT1B, MFAP2, ITGB1, CLMP, PYGL, EBF4, FST, CXCL10, PDGFRA, RPL29P19, FGF2, S100A16, PRKCA, IGFBP7, TMIGD3, APCDD1L,
COL15A1, MAB21L2, EDNRA, LAMB1, HOXD11, C1R, WWC2, FLT1, TBX20, LOXL2, TFAP2C, CKAP4, JCAD, ARF4, AQP1, CDH5, KRT8P8, LOXL1, MGARP, WNT2, VTN, TPBG, SASH1, RAB11FIP5, SERPINE2,
ITGB6, MYLK, FGF5, LMO7, HS3ST3A1, FBLN2, ERRFI1, CRIM1, DCBLD1, PCOLCE, NID1, RP11-495P10.9, CXCL12, ZSWIM5P3, FAM114A1, IKBIP, PTPRK, BMP10, FERMT2, LIMS4, FBN1, ARHGEF16, LIN28B, SPRR2F, TRIM6,
BGN, SLC38A4, AMOTL2, LAMC1, GABRE, ANXA3, PRSS23, EHD2, SPATA9, IGF2BP3, SIX5, FERMT1, MFAP5, FGL1, RAI14, OR51B4, PENK, YIPF5, SEMA4C, COL16A1, DDR2, IGF2, SLC39A14, USP53, FBN2,
IGF2BP1, TRAM2, CALD1, NTS, TEAD3, IFNWP19, PERP, MEDAG, P3H3, GULP1, RSPO4, ANXA8, RRAS2, KIRREL1, CXCL11, SPRY4, FILIP1L, PRDX6, ARHGAP23, TOM1L1, PCDHGA11, PHOX2A, GPC3, EGFL6, FAP
